Organism: Homo sapiens
Source: Enrichr library GO Biological Process 2026
Set type: genes annotated to a Gene Ontology biological process
Resource: http://www.geneontology.org/

Genes (44):
SDHAF4, UQCRC2, COX4I1, MT-CYB, GFPT2, COX5A, SLC25A13, MT-CO3, MTLN, COX8A, ACADVL, UQCRQ, ACSM1, COXFA4, UQCRH, COX4I2, MT-CO2, LYRM7, NR4A3, UQCRC1, ADRB3, UQCRFS1, COX7A2, NDUFS1, PPARGC1A,
COX6C, GFPT1, CYCS, UQCRB, COX7C, COX6A1, LEPR, MT-CO1, ADGRF5, UQCR10, COX5B, COX7B, CHCHD5, CYC1, LEP, UQCR11, PID1, MRAP2, COX6B1

Set: Energy Derivation by Oxidation of Organic Compounds (GO:0015980)
